Organism: Drosophila melanogaster
Source: Gene Ontology annotations
Aspect: biological process
Evidence codes: IMP mutant phenotype; ISS sequence or structural similarity

Genes annotated directly (19):
- Adf1 (Adh transcription factor 1): involved in, IMP PMID:23864680
- Akt (Akt kinase): involved in, IMP PMID:19778508
- comm (commissureless): involved in, IMP PMID:19771147
- Fitm (Fat storage inducing transmembrane protein): involved in, IMP PMID:28067622
- fra (frazzled): involved in, IMP PMID:19771147
- fry (furry): involved in, IMP PMID:15479641
- ham (hamlet): involved in, IMP PMID:12193790; IMP PMID:15075290
- Hasp (Hig-anchoring scaffold protein): involved in, ISS
- mav (maverick): involved in, IMP PMID:30157422
- mir-ban (bantam): involved in, IMP PMID:19778508
- mora (morgana): involved in, IMP PMID:24643112
- Pi3K92E (Phosphatidylinositol 3-kinase 92E): involved in, IMP PMID:19778508
- Pten (Phosphatase and tensin homolog): involved in, IMP PMID:19778508
- Ret (Ret oncogene): involved in, IMP PMID:30157422
- rictor (rapamycin-insensitive companion of Tor): involved in, IMP PMID:24643112
- robo1 (roundabout 1): involved in, IMP PMID:19771147
- stj (straightjacket): involved in, IMP PMID:32792569
- stol (stolid): involved in, IMP PMID:32792569
- trc (tricornered): involved in, IMP PMID:15479641

Further genes annotated to more specific terms (34):
unc-104 CadN Rab1 tutl Sec23 vvl wts G9a TBPH Lrrk Sar1 kn nudC mir-124 Rop spas Rac1 ss babos dar1 cv-c Efhc1.1 kat-60L1 Lis-1 sav
Hecw nudE Fmr1 Dscam1 Efhc1.2 lva GM130 Nedd4 Dlic

GO term: regulation of dendrite development
Any process that modulates the frequency, rate or extent of dendrite development.
Identifier: GO:0050773
Parent terms: is a regulation of neuron projection development; is a regulation of developmental process
Regulates: regulates dendrite development
Child terms with annotated genes: regulation of dendrite morphogenesis (34); positive regulation of dendrite development (2)
